# MITF-M-regulated melanocyte development

Organism: Rattus norvegicus
Source: Reactome, Enrichment Map gene sets
Note: members projected from human orthologs

Genes (44):
Aimp1, Aimp2, Akt3, Crebbp, Csf1, Ctnnb1, Dars1, Eef1e1, Ep300, Eprs1, Gsk3b, Hdac1, Hint1, Iars1, Kars1, Kit, Kitlg, Lars1, Lef1, Mapk1, Mapk3, Mark3, Mars1, Mitf, Mlph,
Myo5a, Myrip, Qars1, Rab27a, Rars1, Rps6ka1, Sin3a, Sirt1, Sox10, Sumo1, Sytl2, Tbx3, Tcf7, Tcf7l1, Tcf7l2, Tnfsf11, Ube2i, Wnt3a, Xpo1

Identifier: R-RNO-9730414.1
